Organism: Homo sapiens
Source: Harmonizome dataset Pathway Commons Protein-Protein Interactions
Set type: interacting protein
Association: protein-protein associations from low-throughput or high-throughput protein-protein interaction data
Measurement: association by data aggregation

Genes (640):
LDHA, LARP1, SNRNP70, DNM1L, RAD50, GMPS, CDC5L, BRD2, SNRPE, RHOB, ITPK1, KNL1, UPF1, HIC2, PICALM, RBBP4, TPR, HLTF, C2orf42, UBE2O, SMN2, CTBP1, HDAC1, CKAP5, COPB1,
KLHL20, TRIM21, NFKB2, CAPZA1, PGAM5, MATR3, ADNP, ERCC6L, MRE11, EFTUD2, PRPF6, STAG2, STRAP, PTBP1, CCT7, PCBP2, BZW1, BTAF1, SMCHD1, PCNT, DRG1, LMNA, HDAC2, SLC25A11, UBA5,
RBMX, PPP6R3, EIF3I, ANXA11, GEMIN6, LDHB, HNRNPK, FHOD1, SCYL2, LIMS1, SCRIB, LAS1L, EPPK1, PLRG1, PSMC1, STOML2, RPS6KB2, ANLN, RBM17, MAPK1, SUMO1, INTS3, BUB3, USP39, SEH1L,
RPS6KA4, EXOC4, NUP155, CTNND1, FANCD2, PRKDC, PRPF3, CDK9, STAB1, FEN1, NONO, UBE2M, SENP3, LRRC40, EWSR1, NPM1, SMC3, SLC25A10, XPOT, ZNF638, F2RL2, UPF2, PRPF19, HNRNPM, GPS2,
PSMD4, KPNA2, NPEPPS, ZC3HC1, TPX2, CUX1, TBC1D2B, HNRNPA2B1, SF3A3, ACTR1A, NUB1, PPP2CA, ARFIP1, YWHAE, HSPA5, PUM1, CHD1L, PARD3, COPE, DTYMK, KHDRBS1, HBS1L, CNOT12, MED4, VDAC2,
GTPBP1, ARGLU1, PSMD12, GTF3C2, VIM, NUP93, CHEK1, SPEN, CD19, RFX1, MYC, IPO7, RANBP2, MAP7, HACL2, RIF1, CRIPAK, RACGAP1, AHNAK, HNRNPH1, DDB1, GEMIN4, CYC1, CDC42, PSMC6,
NUP188, TCOF1, NUF2, PRP4K, HSPA8, SMARCE1, DDX42, RNF32-DT, TARDBP, USP9X, NACC1, LRWD1, PSMD13, RBBP5, RNF17, SRP72, NCAPH, SRSF1, GOLGB1, SRSF7, AFG2A, DNM2, SMARCC1, SHC1, TMPO,
WDR33, FANCM, SMC2, PPM1D, RHOBTB2, RHOQ, U2AF1, RFC5, SMARCC2, GNB3, PPP1R18, SETX, CDK5, UBE3C, MYO15B, HSPD1, AURKB, HSPB1, TUBA4A, TCP1, FHL3, GTF3C5, CLINT1, CCT4, BAZ1A,
CWC15, ERAL1, TIAL1, VPS36, UBB, NUMA1, UNC13B, TAF15, KIF2C, COPA, CSTF3, UBN1, PLEC, SYMPK, PSMD2, XRCC6, POLR3D, WRNIP1, CNOT3, RAD18, LRRC1, ETV6, NCOR1, PRKCI, BUB1B,
RALY, WDHD1, HIP1R, DOCK8, MED12L, RPL13, VPS33B, RHOC, RHOD, SEC23A, HAUS7, PSTPIP2, ELOC, FLNA, NOMO1, CDC16, MYL12A, KDM1A, INTS6, ORC2, VPS33A, CPSF2, RFC3, SRP68, NUDT21,
RNF14, MAD1L1, COPG1, TRUB1, SNX12, PNN, SLC1A5, RAC3, CCDC91, AP3S1, CDC23, ANXA7, ABCD3, GSDME, TUBB4B, ELAVL1, RTCB, PTBP2, DDX3X, EEF1A1, POLR1C, SF3A2, SNRPD3, SIN3A, TWF1,
PELP1, INTS1, RHOH, MAGEE2, PFKP, RHOU, FUS, AHCYL1, CCT2, RHOT2, U2AF2, TRIM28, DYNC1LI1, DDX19B, NCAPD2, MYBBP1A, CAND1, SRRM1, CNOT1, CCT3, SNX2, DDX5, SNRNP40, UMPS, ACSL1,
DDX39B, MSH6, NUDC, RCOR1, LAMTOR5, SRSF4, CSTB, YWHAB, HSPA12A, UBE2N, TUBGCP3, RBM4, DDX47, PELO, MACF1, TRMT1L, PPP1CA, TRAP1, TRIP13, MSH2, VPS51, PFKM, ANAPC1, PUS1, USP24,
SPTBN1, MTREX, HELLS, PSMD11, SREK1, OTUB1, TANC2, EIF4A1, BRD8, CKAP4, DDX6, PDHB, NPC2, UBC, CHCHD3, MELK, NELFB, XRCC5, ELOA, MAP2K4, EIF2B4, SNW1, KIF21A, EIF3G, YEATS4,
TSG101, GGN, SUCLG2, CDC20, RHOT1, U2SURP, PRKCZ, NIBAN2, MBD1, DYNC1LI2, PSMC4, RPS13, ABCF1, ACTR2, RPS20, KANSL1, PIK3R1, COPB2, SSUH2, CCT8, DIAPH1, CNOT10, BRD7, PSMC2, CDK1,
EIF6, SF3B1, SMC4, RBM7, CCNB1, IQGAP1, TUBB, PCOLCE, DNAJA1, TAF5L, SFPQ, CAPN2, SIRT1, NSF, KPNB1, MED12, TUBGCP2, MED16, CLASP1, KIF11, PARVA, EPB41L3, GNAS, MPP2, PARD6A,
HSP90B1, SF3B3, PPP2R1A, EIF4G2, CFL1, ZBTB7C, SEPTIN9, BCAS2, SLFN11, RUVBL2, RAC2, DCAF16, WDR18, TUBG1, HNRNPU, SF3B2, MTA3, EPS8L2, PDLIM7, YLPM1, RHOA, EXOC5, NAT10, PHGDH, CARD10,
ORC3, CSE1L, PARP1, SMARCB1, ROCK2, PML, RFC4, RPL24, NIPBL, DDX17, CHERP, SF3A1, STK24, EHMT1, EXOC7, CHST10, PSMD3, MT2A, ELP1, PSMD1, UBL4A, GCN1, RACK1, AP1B1, TBL1XR1,
FANCI, SPTAN1, IPO9, CUL1, POLD1, KIF4A, POMP, HDLBP, NUP107, PLK1, ACTB, EHD4, UNC45A, EXOC2, TNPO1, ARHGEF1, PPFIA1, MARK2, ERCC1, MICAL3, ENAH, ESYT2, MYH9, UCHL5, ILF2,
ABCF3, SUGT1, PCBP1, PARVB, BRD4, SNAPC4, TP53, HSP90AB1, CCDC47, ARHGEF2, USP10, LENG9, THAP1, RPL31, UBE2S, CAPG, TMOD3, CDC27, SNRPD1, FAF1, FASN, CPSF4, AKAP8, CAPN1, RBBP7,
SMC1A, RBM39, KIF23, EIF2S3, NCK1, TNFAIP2, COPS5, MYO1D, INTS8, CDKN2AIP, SNRPA, SART1, BUB1, CCT5, NSUN5, ETF1, DMAP1, THAP11, LMO7, SMARCAD1, ARCN1, HOXB9, ELF2, MAP2K7, RHOBTB1,
RANGAP1, SUPT16H, STAT3, SEC24C, HNRNPF, TUBA1C, YWHAZ, PPM1G, RBM45, ALDH1B1, XRN2, RXRB, IPO5, SMARCD1, USO1, EIF5B, GTF2I, BID, CDC73, NBN, MCM6, DDX39A, DIDO1, TLN1, PRPF8,
NDC80, DOCK5, EIF4A3, BCLAF1, RHOF, HSPA6, HSP90AA1, NF1, DSP, CTBP2, TUBGCP4, DYNC1H1, PSMC3, NRG1, CPSF3, RFC2, MVP, ANAPC7, DCTN2, IMMT, RNF130, SPATA22, SNRPA1, EDC4, XPO5,
TRRAP, GRB2, PLK4, ARID1A, NUP98, HIRA, RAVER1, ANAPC2, CTNNA1, TLN2, RAC1, SFI1, RHOG, SRP54, HNRNPC, PRCC, RPL22, PKN2, GULP1, EXOSC10, PHB2, PSMA6, THRAP3, GATAD2A, RUVBL1,
SNRNP200, RPN1, POLR3E, EIF2D, FERMT1, SHROOM3, MTA2, MDN1, RHOJ, USP11, PAK4, LPCAT1, SMARCA5, RFX5, EIF4A2, DDX19A, STRN, RPLP0, CHD8, COPG2, PTBP3, ATP2A2, HUWE1, CCT6A, ACTL6A,
RHOV, SUCLG1, EHD1, DDX41, DYNC1I2, CPSF7, DEPDC7, GAPDH, OXSR1, GALK1, SCAF8, ABR, PSMC5, EIF3B, AGGF1

Set: ECT2
epithelial cell transforming 2. The protein encoded by this gene is a guanine nucleotide exchange factor and transforming protein that is related to Rho-specific exchange factors and yeast cell cycle regulators. The expression of this gene is elevated with the onset of DNA synthesis and remains elevated during G2 and M phases. In situ hybridization analysis showed that expression is at a high level in cells undergoing mitosis in regenerating liver. Thus, this protein is expressed in a cell cycle-dependent manner during liver regeneration, and is thought to have an important role in the regulation of cytokinesis. Several transcript variants encoding two different isoforms have been found for this gene. [provided by RefSeq, Apr 2012] (NCBI Entrez Gene Database, 1894)
Link: http://www.ncbi.nlm.nih.gov/gene/1894
